Organism: Homo sapiens
Source: miEAA, miRPathDB GO Biological process mature

microRNAs (7):
hsa-miR-101-3p, hsa-miR-146a-5p, hsa-miR-199a-5p, hsa-miR-199b-5p, hsa-miR-212-3p, hsa-miR-425-3p, hsa-miR-433-5p

microRNA set: response to gonadotropin
